Set: aromatic compound biosynthetic process (GO:0019438)
Species: Saccharomyces cerevisiae
Database: YeastEnrichr library GO Biological Process 2018
Set type: genes annotated to a Gene Ontology biological process

Genes (24):
ARO2, ARO3, ARO4, ARO7, BNA3, BUD16, BUD17, HIS1, HIS2, HIS3, HIS4, HIS5, HIS6, HIS7, PHO2, RKI1, SNO1, SNO2, SNO3, SNZ1, SNZ2, SNZ3, THI4, THI80
